# Tnf

Organism: Mus musculus
Source: miEAA, miRTarBase mature

microRNAs (5):
- mmu-miR-125b-5p
- mmu-miR-19a-3p
- mmu-miR-296-3p
- mmu-miR-298-5p
- mmu-miR-351-5p
